Organism: Homo sapiens
Source: Harmonizome dataset HPO Gene-Disease Associations
Set type: phenotype
Association: gene-phenotype associations by mapping disease genes to disease phenotypes
Measurement: association by data aggregation

Genes (192):
SULF1, COL11A1, CUL7, EVC2, SATB2, MBD5, CHRNA7, FLII, LMX1B, BMP4, VPS13B, WDR35, ATRX, WNT7A, STUB1, WDR19, GATA5, BLM, H19, TBX4, FANCC, NRAS, FANCD2, LEMD3, ORC1,
FLNB, GTF2I, SOS1, PTPN11, SKI, FGF10, RNF216, KPTN, HOXD13, IHH, CPAP, PRDM16, ERCC4, FGD1, SIM1, EVC, HDAC4, BUB1B, CEP57, EFNB1, AMER1, ORC4, SCARF2, BRAF, JAG1,
XYLT1, GABRD, ARID1B, RAD51C, RAD21, BAZ1B, RFC2, CLIP2, TBX1, GATA6, AKT1, EIF4A3, GPC4, CHL1, SHOX, SH3PXD2B, SMC3, PCNT, BCR, SMC1A, SEMA3E, ZC4H2, GDF5, KCNJ2, FANCA,
CEP152, FANCF, TFAP2A, KCNAB2, FNBP4, MASP1, TWIST1, SALL1, HDAC8, IFT43, SRCAP, CANT1, BMP2, PTH1R, FANCG, CREBBP, ZFPM2, EBP, RAB23, C12orf57, BUB3, CNTN4, TBX2, DPAGT1, CHD7,
ACVR1, SLCO5A1, BPNT2, SLC2A10, GJA1, YWHAE, PIGL, L1CAM, GDF1, SMOC1, FGFR3, NOG, BUB1, HOXA11, OBSL1, CD96, FANCL, GPC3, IFT122, KRAS, PIK3R1, ORC6, KIF7, NKX2-5, CCDC8,
CCNQ, GJA5, CRBN, CITED2, RAB18, PALB2, ESCO2, ROR2, SLX4, KAT6B, PIEZO2, EMG1, KMT2A, PAFAH1B1, RB1, SHH, OFD1, TBX15, BRIP1, MAPK1, ATR, ATRIP, A2ML1, ELN, TRPS1,
SLC26A2, PNPLA6, WNT5A, UBR1, TRPV4, SHANK3, HMGA2, HOXA13, B3GLCT, TBL2, FGFR2, RAI1, TP63, LMBR1, GATA4, RIT1, NIPBL, BCOR, RBM8A, NAA10, GTF2IRD1, LIG4, LIMK1, PITX1, RBBP8,
FANCB, BRCA2, PTEN, CDT1, TFAP2B, RNU4ATAC, NSUN2, PQBP1, HIC1, SIX6, CRKL, FANCI, FANCE, FANCM, CDC6, BMPR1B, RAF1

Gene list: finger clinodactyly
Link: http://compbio.charite.de/hpoweb/showterm?id=HP:0040019
